Organism: Drosophila melanogaster
Source: Gene Ontology annotations
Aspect: biological process
Evidence codes: IBA biological aspect of ancestor

Genes annotated directly (2):
- l(3)72Dp (lethal (3) 72Dp): involved in, IBA
- l(3)72Dr (lethal (3) 72Dr): involved in, IBA

Further genes annotated to more specific terms (2):
Fpgs1, Fpgs2

GO term: tetrahydrofolylpolyglutamate metabolic process
The chemical reactions and pathways involving tetrahydrofolylpolyglutamate, a folate derivative comprising tetrahydrofolate attached to a chain of glutamate residues.
Identifier: GO:0046900
Synonyms: tetrahydrofolyl-[Glu](n) metabolic process; tetrahydrofolyl-[Glu](n) metabolism; tetrahydrofolylpolyglutamate metabolism
Parent terms: is a folic acid-containing compound metabolic process
Child terms with annotated genes: tetrahydrofolylpolyglutamate biosynthetic process (2)
